PRKCH (protein kinase C eta)
Homo sapiens, KEA3, PhosphoNetworks.rawKSI library

Content: substrates found on protein microarrays (PhosphoNetworks)

Substrates (88):
ABI2, ACTL6B, ANKS1A, APOH, ASAP3, ATF6B, BFAR, CDK9, CEP250, CRIP1, CRIP2, CSRP3, CTTN, DDIT3, EIF4B, EIF4ENIF1, EIF4H, EPHA3, EXOSC1, EXOSC7, EZH1, FOXN3, GPBP1L1, HAGH, HLCS,
HNRNPK, HSBP1, IRF3, KHDC4, KLHL13, L3MBTL3, LAS1L, LIG1, MAGEB6, MAPK1, MPP1, MRPS6, MTCP1, MYF6, MYRF, NAP1L1, NDUFB4, NECAB1, NEUROD1, NFATC4, NMRAL1, NPM1, OLIG3, ONECUT2, PGM1,
PHAX, PKNOX2, POU6F1, PPIE, PQBP1, PRDX1, PRKAR1A, R3HDM2, RAB5B, RAG2, RBM17, RBPMS, RPS6KA1, RSBN1, RUNX1T1, SF3B4, SFMBT1, SMARCAL1, SMUG1, SRA1, SRXN1, STIP1, STUB1, TERF2IP, TMSB4XP8,
TOE1, TPI1, TRIP10, TSC22D4, VAMP4, VAMP8, XRCC1, XRCC4, ZAP70, ZCCHC8, ZNF223, ZNF784, ZYX
